17895889-Table1b
Homo sapiens, Harmonizome dataset GeneSigDB Published Gene Signatures

Study: PMID:17895889
Link: http://genesigdb.org/genesigdb/signaturedetail.jsp?signatureId=17895889-Table1b
Set type: PubMedID
Association: gene-PubMedID associations by PubMedID of publication reporting gene signature
Measurement: association by data aggregation

Genes (16):
BCL2, CD27, CGREF1, CUL1, GADD45B, IL18R1, IL1R1, IL23A, IL6, NFKBIA, SNCA, TCEAL1, TCF4, TCF7L2, TLR4, VEGFB
